PMC6451017-41598 2019 42107 MOESM11 ESM.xlsx-unique PHOX2B As Effector lincR-mRNA Genes PHOX2B
Homo sapiens, Enrichr library Rummagene transcription factors

Study: PMC6451017
Set type: gene sets mined from supplementary tables of open-access papers
Resource: https://rummagene.com/

Genes (18):
LATS2, MVP, PFKFB2, NIBAN1, SYPL1, TGFBR2, ACSS1, SNX33, ARHGEF6, BCL3, NFKB1, FCGRT, RHBDF2, MAPKAPK2, SH3RF3, IL4R, MAML2, KCNK6
